# Carotid Artery Thrombosis

Organism: Homo sapiens
Source: DisGeNET, curated associations
Class: Disease or Syndrome

Associated genes (4):
- SERPIND1 (serpin family D member 1): score 0.30; CTD; 1 papers
- ITGA2B (integrin subunit alpha 2b): score 0.30; CTD; 1 papers
- ITGB3 (integrin subunit beta 3): score 0.30; CTD; 1 papers
- KLKB1 (kallikrein B1): score 0.30; CTD; 1 papers

UMLS: C0007274
